Cerebellar medulloblastoma
Homo sapiens, DisGeNET, all sources

UMLS: C4024934
Class: Neoplastic Process

Score 0.1 to 0.3 (3):
- APC (APC regulator of Wnt signaling pathway)
- KEAP1 (kelch like ECH associated protein 1)
- DICER1 (dicer 1, ribonuclease III)

Score below 0.1, mostly text-mined (10):
COL9A1 COL9A2 COL9A3 COMP MYC NGFR SCN8A TRPC4 GPR68 HDAC6
